keratosis
Rattus norvegicus, Rat Genome Database disease ontology annotations

A skin disease characterized_by growth of keratin on the skin or mucous membranes.

Identifier: DOID:161
Synonyms: Keratoderma Blennorrhagicum; Keratoma; Keratomas; Keratoses; Keratosis Blennorrhagica
Parent terms: is a skin disease
Child terms with annotated genes: erythrokeratodermia variabilis (9); acrokeratosis verruciformis (1); PLACK syndrome (1); ichthyosis (77); keratosis follicularis (16); palmoplantar keratosis (39); porokeratosis (6); seborrheic keratosis (3); cholesteatoma (25); actinic keratosis (4); Urban Schosser Spohn Syndrome (1); Parakeratosis (3); Sclerotylosis (1); Keratolytic Winter Erythema (1)
Evidence codes: ISO sequence orthology

Genes annotated directly (11):
- Ahr (aryl hydrocarbon receptor): ISO from CTD PMID:27869817
- Asip (agouti signaling protein): ISO from CTD PMID:32937126
- Cat (catalase): ISO from CTD PMID:14580687 | susceptibility, ISO PMID:14580687
- Gstm1 (glutathione S-transferase mu 1): susceptibility, ISO PMID:12485442
- Jup (junction plakoglobin): ISO from ClinVar
- Keap1 (Kelch-like ECH-associated protein 1): ISO from CTD PMID:20404090
- Krt1 (keratin 1): ISO from CTD PMID:35363433
- Krt10 (keratin 10): ISO from CTD PMID:35363433
- Mpo (myeloperoxidase): ISO from CTD PMID:14580687 | susceptibility, ISO PMID:14580687
- Nfe2l2 (NFE2 like bZIP transcription factor 2): ISO from CTD PMID:20404090
- Tp53 (tumor protein p53): ISO from CTD PMID:16930632

Further genes annotated to more specific terms (161):
Gja1, Il1a, Serpinb7, Ahcy, Mefv, Tnfrsf13b, Arid1b, Cers3, Lipn, Elovl1, Plcg1, Gjb2, Sack1h, Stim1, Kmt2d, Abhd5, Lbr, Suv39h2, Aldh3a2, Oca2, Mvk, Cic, Rela, Slc27a4, Wnt10a,
Tuft1, Asprv1, Ltv1, Nsdhl, Hif1a, Ap1b1, Slurp2, Sts, St14, Lamb3, Cast, Gjb6, Col7a1, Lrp1, Snap29, Mmp9, Ctsb, Tlr2, Mtor, Mplkip, Aire, Il6, Tuba8, Icam1, Gtf2h5,
Spink5, Krt2, Igfbp3, Phgdh, Cyp4f39, Trpv4, Stat4, Il2rb, Trpm4, Sack1g, Abca12, Map2k1, Krt5, Tlr4, Flg, Serpina12, Tnnt2, Krt16, Brca2, Tgm1, Gba1, Hgf, Il1r1, Pmvk, Dsg1,
Mbtps2, Rhbdf2, Smarcad1, Tnf, Fgfr3, Vegfa, Adnp, Slc12a2, Slurp1, Vps33b, Krt14, Rspo1, Krt9, Cirop, Notch1, Phip, Orai1, Fgf2, Ebp, Psat1, Casp14, Sash1, Kdsr, Piezo2, Nipal4,
Cdkn1a, Rnu12, Ctsc, Mmp1, Prss8, Pnpla2, Dhdds, Trpv3, Ereg, Aagab, Snrnp48, Enpp1, Kank2, Il1b, Klk11, Knstrn, Il2, Cst6, Atp2a2, Dsp, Clcn5, Pigl, Myc, Mmp2, Slc17a9,
Pnpla1, Tgfb1, Braf, Ercc2, Cyp26a1, Gjb4, Fdps, Dync2h1, Krt6c, Gjb3, Aqp5, Krt83, Carmil2, Mdm2, Aloxe3, Alox12b, Pik3ca, Arsl, Supv3l1, Piga, Csnk2a1, Anxa1, Rnu6atac, Sult2b1, Elovl4,
Sdr9c7, Mvd, Perp, Ugcg, Dkc1, Stxbp1, Ap1s1, Cftr, Spint1, Cldn1, Srebf1
